Organism: Homo sapiens
Source: TFLink, small-scale evidence

Targets (2):
- EPAS1 (endothelial PAS domain protein 1): chromatin immunoprecipitation assay, inferred by curator [GTRD, TRRUST]; PMID 29087512, 27924024, 19755485
- HIF1A (hypoxia inducible factor 1 subunit alpha): inferred by curator [TRRUST]; PMID 29087512, 19755485

Transcription factor: HIF3A (hypoxia inducible factor 3 subunit alpha)
